Gene set: Familial Mediterranean fever
Species: Homo sapiens
Database: Enrichr library Rare Diseases AutoRIF Gene Lists
Set type: genes associated with a disease
Resource: https://amp.pharm.mssm.edu/geneshot/

Genes (148):
MEFV, C2, ERAP1, EGFR, CXCL5, CXCL1, CAPS, SAG, TNFRSF1A, KIN, KLRK1, PSMB8, CXCL10, VIT, CD4, PSTPIP1, BABAM2, ACE, CXCR2, MVK, CCL2, AIP, PTGS2, S100A8, CCL3,
GLA, CASP1, ABO, HIRA, CFP, CGN, HLA-A, BAD, MIF, IL1RN, C1S, NOD1, MTHFR, CYP3A5, VWF, TLR4, VIP, LGALS3, NOD2, ABCB1, SRC, REN, C3, CASP8, S100A12,
TG, TNF, CALCA, BECN1, AFP, CD14, COIL, MAF, MTOR, SIVA1, KARS1, MIP, ABCC6, C5AR1, AIM2, RELA, CCR1, MSN, BCR, HP, CD2, IL1B, ULK1, CD19, SERPINE1,
CYP3A4, IRF3, GAN, MARS1, STS, CCL5, PYCARD, LPIN2, TTR, FES, CAD, TNFRSF1B, CD27, NLRP1, APOE, PTX3, AMH, ADA, RHO, IL10, CCL4, SAA1, IL17C, MAL, SAA2,
TTPA, BORA, CAPS2, NLRP12, CD34, IL4, RHOA, FOXP3, APP, C5, TNN, IL6, G6PD, VDR, CD28, FOS, PON1, ACR, TNFAIP3, FASLG, IL1R1, RET, NAIP, POMC, IL18,
XIAP, SSB, VEGFA, TRIM21, HLA-B, ICAM1, DBH, NLRC4, MOS, KIT, FAS, MARCO, TLR2, MSC, CASP3, MICA, RAN, GAL, CRP, NLRP3, CST3, MMP9, HLA-DRB1
